Organism: Oryza sativa
Source: Plant Cell Marker DataBase (part 3 of 3)
Tissue: native plant cell

Markers, scrna-seq evidence, continued:
LOC_Os11g37640, LOC_Os05g23720, LOC_Os01g66900, LOC_Os04g40410, LOC_Os02g37120, LOC_Os03g18400, LOC_Os05g48980, LOC_Os02g21280, LOC_Os04g39080, LOC_Os03g52630, LOC_Os01g49920, LOC_Os06g07140, LOC_Os07g40630, LOC_Os05g40770, LOC_Os08g37800, LOC_Os10g26660, LOC_Os06g37140, LOC_Os06g39912, LOC_Os03g45170, LOC_Os10g39010, LOC_Os03g05270, LOC_Os02g09480, LOC_Os05g47730, LOC_Os09g10750, LOC_Os03g60509,
LOC_Os03g42110, LOC_Os01g55870, LOC_Os05g34550, LOC_Os01g63230, LOC_Os11g29140, LOC_Os02g02340, LOC_Os10g30870, LOC_Os07g44440, LOC_Os06g04230, LOC_Os05g49140, LOC_Os10g25360, LOC_Os09g29170, LOC_Os07g22680, LOC_Os10g36350, LOC_Os04g49360, LOC_Os11g24540, LOC_Os04g45510, LOC_Os07g35690, LOC_Os04g10240, LOC_Os04g39380, LOC_Os05g30940, LOC_Os11g26780, LOC_Os05g24970, LOC_Os06g02420, LOC_Os07g42200,
LOC_Os06g48180, LOC_Os09g36350, LOC_Os04g46830, LOC_Os02g29550, LOC_Os01g23590, LOC_Os03g10450, LOC_Os07g41050, LOC_Os06g29804, LOC_Os10g41370, LOC_Os10g37410, LOC_Os02g37490, LOC_Os03g16050, LOC_Os01g17396, LOC_Os10g42830, LOC_Os02g12560, LOC_Os08g14570, LOC_Os06g04889, LOC_Os08g40690, LOC_Os01g62244, LOC_Os02g50810, LOC_Os09g25070, LOC_Os01g68790, LOC_Os04g53240, LOC_Os12g33020, LOC_Os05g27950,
LOC_Os02g14480, LOC_Os05g41030, LOC_Os03g47770, LOC_Os08g31850, LOC_Os07g28850, LOC_Os05g31290, LOC_Os02g41650, LOC_Os09g33670, LOC_Os03g08480, LOC_Os08g39150, LOC_Os01g04950, LOC_Os05g44922, LOC_Os04g39360, LOC_Os01g60640, LOC_Os03g22820, LOC_Os01g43360, LOC_Os02g35910, LOC_Os10g42540, LOC_Os05g49180, LOC_Os11g07690, LOC_Os08g20680, LOC_Os03g13050, LOC_Os12g06780, LOC_Os04g27060, LOC_Os02g53790,
LOC_Os02g09810, LOC_Os06g47780, LOC_Os02g21040, LOC_Os04g34600, LOC_Os01g62350, LOC_Os02g46610, LOC_Os12g07110, LOC_Os02g38300, LOC_Os12g08564, LOC_Os01g07090, LOC_Os03g15110, LOC_Os03g57900, LOC_Os08g44770, LOC_Os12g20310, LOC_Os03g17084, LOC_Os02g48630, LOC_Os02g36550, LOC_Os01g55780, LOC_Os02g02590, LOC_Os11g07916, LOC_Os06g43860, LOC_Os01g45720, LOC_Os03g46740, LOC_Os09g36450, LOC_Os01g31450,
LOC_Os10g32920, LOC_Os04g51630, LOC_Os02g33820, LOC_Os11g21990, LOC_Os01g17170, LOC_Os01g74200, LOC_Os06g38940, LOC_Os05g33240, LOC_Os08g36970, LOC_Os08g33920, LOC_Os04g02510, LOC_Os02g56560, LOC_Os06g47970, LOC_Os11g10460, LOC_Os04g32650, LOC_Os05g36340, LOC_Os03g29460, LOC_Os01g41220, LOC_Os03g53070, LOC_Os06g21470, LOC_Os08g12820, LOC_Os03g47530, LOC_Os11g35040, LOC_Os05g28090, LOC_Os10g32820,
LOC_Os01g64860, LOC_Os02g33330, LOC_Os07g44350, LOC_Os10g26990, LOC_Os02g43900, LOC_Os06g49800, LOC_Os11g34230, LOC_Os07g43604, LOC_Os03g15870, LOC_Os09g30438, LOC_Os02g11070, LOC_Os07g36590, LOC_Os06g31090, LOC_Os09g38840, LOC_Os01g67000, LOC_Os01g46700, LOC_Os07g39270, LOC_Os03g56670, LOC_Os01g62584, LOC_Os04g49160, LOC_Os03g19720, LOC_Os06g35530, LOC_Os02g21890, LOC_Os06g05890, LOC_Os01g67680,
LOC_Os01g54860, LOC_Os06g01700, LOC_Os03g14380, LOC_Os02g46962, LOC_Os05g02410, LOC_Os03g53750, LOC_Os11g03990, LOC_Os01g45110, LOC_Os01g53900, LOC_Os01g64690, LOC_Os12g02370, LOC_Os11g34270, LOC_Os05g32110, LOC_Os10g38780, LOC_Os01g70170, LOC_Os06g20960, LOC_Os08g35760, LOC_Os06g19070, LOC_Os01g63050, LOC_Os01g49160, LOC_Os02g01510, LOC_Os03g56300, LOC_Os04g55720, LOC_Os08g03520, LOC_Os06g43210,
LOC_Os01g73230, LOC_Os02g32760, LOC_Os04g33920, LOC_Os04g53370, LOC_Os09g34140, LOC_Os09g19920, LOC_Os10g40420, LOC_Os08g29370, LOC_Os07g06600, LOC_Os01g72910, LOC_Os04g53930, LOC_Os05g05710, LOC_Os07g47670, LOC_Os12g33240, LOC_Os01g72950, LOC_Os08g44250, LOC_Os04g02050, LOC_Os06g28524, LOC_Os04g31700, LOC_Os09g13920, LOC_Os06g13080, LOC_Os09g39390, LOC_Os11g40140, LOC_Os03g61360, LOC_Os12g38920,
LOC_Os04g57810, LOC_Os02g10730, LOC_Os08g30554, LOC_Os07g47360, LOC_Os04g31520, LOC_Os08g34580, LOC_Os04g34170, LOC_Os09g35780, LOC_Os06g37020, LOC_Os09g36200, LOC_Os04g02870, LOC_Os03g22790, LOC_Os02g49440, LOC_Os02g08090, LOC_Os02g54510, LOC_Os01g05560, LOC_Os05g04340, LOC_Os02g02870, LOC_Os04g59494, LOC_Os06g39708, LOC_Os07g33780, LOC_Os02g50740, LOC_Os04g02354, LOC_Os01g47460, LOC_Os01g58039,
LOC_Os02g52650, LOC_Os06g10520, LOC_Os03g50620, LOC_Os04g16874, LOC_Os10g42860, LOC_Os11g37890, LOC_Os04g13210, LOC_Os07g12910, LOC_Os11g03400, LOC_Os11g34940, LOC_Os03g55930, LOC_Os02g06520, LOC_Os05g02310, LOC_Os09g39350, LOC_Os06g16270, LOC_Os03g57200, LOC_Os09g02710, LOC_Os09g20150, LOC_Os03g37970, LOC_Os05g40410, LOC_Os11g47500, LOC_Os05g39930, LOC_Os07g47780, LOC_Os05g38040, LOC_Os10g22590,
LOC_Os04g54820, LOC_Os07g07030, LOC_Os02g12480, LOC_Os10g35294, LOC_Os08g39850, LOC_Os03g46060, LOC_Os10g35630, LOC_Os03g21140, LOC_Os07g29794, LOC_Os01g64440, LOC_Os07g29320, LOC_Os08g43190, LOC_Os03g18590, LOC_Os12g10880, LOC_Os02g10830, LOC_Os12g33958, LOC_Os01g71262, LOC_Os08g37730, LOC_Os09g31200, LOC_Os04g51830, LOC_Os08g10500, LOC_Os05g33730, LOC_Os05g33880, LOC_Os04g36058, LOC_Os10g41520,
LOC_Os05g49410, LOC_Os08g45040, LOC_Os01g16350, LOC_Os02g07910, LOC_Os01g42860, LOC_Os05g10930, LOC_Os07g06850, LOC_Os08g33440, LOC_Os06g35200, LOC_Os12g34524, LOC_Os06g10020, LOC_Os04g02910, LOC_Os12g35580, LOC_Os02g44500, LOC_Os09g28560, LOC_Os08g02030, LOC_Os06g49160, LOC_Os05g41180, LOC_Os01g05960, LOC_Os05g07120, LOC_Os06g01770, LOC_Os12g39310, LOC_Os03g20670, LOC_Os03g52690, LOC_Os12g42420,
LOC_Os10g25400, LOC_Os06g07600, LOC_Os02g51730, LOC_Os06g01680, LOC_Os03g36730, LOC_Os10g02040, LOC_Os02g13370, LOC_Os05g34180, LOC_Os05g47650, LOC_Os04g16740, LOC_Os03g13300, LOC_Os05g33000, LOC_Os03g53270, LOC_Os05g25040, LOC_Os07g46920, LOC_Os02g08100, LOC_Os08g02700, LOC_Os09g15044, LOC_Os12g09280, LOC_Os06g03520, LOC_Os04g35560, LOC_Os10g37660, LOC_Os02g11020, LOC_Os11g27264, LOC_Os02g42440,
LOC_Os01g73570, LOC_Os04g45590, LOC_Os10g41410, LOC_Os03g57890, LOC_Os11g31950, LOC_Os05g07860, LOC_Os09g19750, LOC_Os12g07580, LOC_Os02g46380, LOC_Os06g46680, LOC_Os01g48446, LOC_Os02g09590, LOC_Os10g35300, LOC_Os02g02750, LOC_Os01g39000, LOC_Os04g38450, LOC_Os11g29190, LOC_Os07g27490, LOC_Os09g01690, LOC_Os09g08430, LOC_Os08g03450, LOC_Os08g12750, LOC_Os03g46660, LOC_Os02g15900, LOC_Os01g58890,
LOC_Os07g07974, LOC_Os09g14610, LOC_Os08g35600, LOC_Os01g15320, LOC_Os12g43560, LOC_Os06g21110, LOC_Os03g58630, LOC_Os06g44160, LOC_Os01g15900, LOC_Os01g35050, LOC_Os08g04090, LOC_Os02g56250, LOC_Os08g44390, LOC_Os03g45220, LOC_Os05g33260, LOC_Os02g39550, LOC_Os03g46730, LOC_Os03g46681, LOC_Os03g08490, LOC_Os06g21240, LOC_Os01g52110, LOC_Os03g50510, LOC_Os01g49710, LOC_Os01g52214, LOC_Os02g46850,
LOC_Os01g63890, LOC_Os10g26130, LOC_Os05g10620, LOC_Os05g37950, LOC_Os10g32680, LOC_Os03g12180, LOC_Os08g09250, LOC_Os07g30820, LOC_Os01g56240, LOC_Os08g44450, LOC_Os07g43730, LOC_Os07g41280, LOC_Os08g02540, LOC_Os08g06210, LOC_Os01g19820, LOC_Os01g51670, LOC_Os12g38310, LOC_Os05g33400, LOC_Os03g64320, LOC_Os04g54240, LOC_Os07g37320, LOC_Os08g45210, LOC_Os12g06180, LOC_Os10g01134, LOC_Os09g21740,
LOC_Os12g04934, LOC_Os03g62430, LOC_Os07g36210, LOC_Os03g55150, LOC_Os03g61710, LOC_Os06g21270, LOC_Os05g15770, LOC_Os05g33570, LOC_Os10g38060, LOC_Os09g16910, LOC_Os02g37080, LOC_Os03g15920, LOC_Os05g37660, LOC_Os01g68300, LOC_Os05g10810, LOC_Os03g16740, LOC_Os03g03164, LOC_Os10g13810, LOC_Os06g39344, LOC_Os04g44550, LOC_Os12g42980, LOC_Os04g49460, LOC_Os06g10200, LOC_Os10g38160, LOC_Os04g38900,
LOC_Os03g54790, LOC_Os03g01900, LOC_Os04g55920, LOC_Os05g49700, LOC_Os10g42420, LOC_Os03g61960, LOC_Os02g01560, LOC_Os01g57240, LOC_Os01g43070, LOC_Os03g04380, LOC_Os06g35160, LOC_Os05g41540, LOC_Os01g42010, LOC_Os03g56610, LOC_Os03g20700, LOC_Os05g48820, LOC_Os03g19890, LOC_Os01g67120, LOC_Os10g23310, LOC_Os04g52450, LOC_Os07g48090, LOC_Os02g39180, LOC_Os01g09880, LOC_Os05g38610, LOC_Os01g60790,
LOC_Os02g50250, LOC_Os03g49770, LOC_Os03g25400, LOC_Os08g03600, LOC_Os03g25050, LOC_Os02g10480, LOC_Os06g06470, LOC_Os07g40580, LOC_Os01g63800, LOC_Os01g40470, LOC_Os10g38950, LOC_Os03g50290, LOC_Os05g02880, LOC_Os12g39320, LOC_Os07g27870, LOC_Os10g24900, LOC_Os09g34910, LOC_Os01g37980, LOC_Os08g34290, LOC_Os02g22260, LOC_Os11g32290, LOC_Os08g15500, LOC_Os08g35480, LOC_Os11g05562, LOC_Os09g25430,
LOC_Os05g33520, LOC_Os12g40180, LOC_Os02g18390, LOC_Os08g38880, LOC_Os10g31940, LOC_Os01g22249, LOC_Os04g52300, LOC_Os02g38240, LOC_Os02g06700, LOC_Os07g40290, LOC_Os02g01450, LOC_Os05g44300, LOC_Os04g49980, LOC_Os01g51980, LOC_Os03g16220, LOC_Os02g15290, LOC_Os01g12880, LOC_Os01g72130, LOC_Os02g04100, LOC_Os02g34810, LOC_Os01g59060, LOC_Os02g51410, LOC_Os02g48560, LOC_Os03g49510, LOC_Os12g02240,
LOC_Os02g03720, LOC_Os09g32800, LOC_Os08g38960, LOC_Os02g20970, LOC_Os06g37440, LOC_Os03g58850, LOC_Os02g08380, LOC_Os10g38710, LOC_Os10g29470, LOC_Os06g34040, LOC_Os04g49690, LOC_Os05g29974, LOC_Os08g42760, LOC_Os02g33770, LOC_Os06g22919, LOC_Os01g47660, LOC_Os01g07530, LOC_Os07g45439, LOC_Os01g51770, LOC_Os02g03470, LOC_Os09g34850, LOC_Os08g10450, LOC_Os01g09200, LOC_Os11g03910, LOC_Os02g07044,
LOC_Os02g45380, LOC_Os04g48380, LOC_Os08g05490, LOC_Os03g02070, LOC_Os03g08360, LOC_Os05g51850, LOC_Os07g09060, LOC_Os03g40920, LOC_Os01g20980, LOC_Os12g01680, LOC_Os03g26910, LOC_Os04g57440, LOC_Os03g08630, LOC_Os02g01332, LOC_Os01g26970, LOC_Os12g36210, LOC_Os10g02360, LOC_Os03g22180, LOC_Os07g13270, LOC_Os10g25600, LOC_Os05g03860, LOC_Os04g01520, LOC_Os01g39380, LOC_Os04g15580, LOC_Os01g56310,
LOC_Os01g11600, LOC_Os04g57660, LOC_Os04g50790, LOC_Os04g48850, LOC_Os09g17620, LOC_Os04g35520, LOC_Os06g01670, LOC_Os06g43680, LOC_Os03g36650, LOC_Os03g27290, LOC_Os06g50040, LOC_Os10g41580, LOC_Os04g33220, LOC_Os02g10290, LOC_Os10g30520, LOC_Os06g46740, LOC_Os02g09600, LOC_Os11g45280, LOC_Os01g14850, LOC_Os12g42430, LOC_Os01g01700, LOC_Os02g57260, LOC_Os02g09940, LOC_Os07g07610, LOC_Os06g03940,
LOC_Os06g04990, LOC_Os02g08370, LOC_Os11g12270, LOC_Os04g44750, LOC_Os06g11130, LOC_Os01g43580, LOC_Os04g48290, LOC_Os01g60700, LOC_Os03g56810, LOC_Os03g48110, LOC_Os02g17534, LOC_Os02g14890, LOC_Os07g37850, LOC_Os10g26700, LOC_Os01g28989, LOC_Os10g21590, LOC_Os12g13320, LOC_Os07g08460, LOC_Os11g40510, LOC_Os05g37400, LOC_Os03g04570, LOC_Os01g50910, LOC_Os04g06590, LOC_Os03g06200, LOC_Os03g41510,
LOC_Os01g52530, LOC_Os07g32420, LOC_Os12g07010, LOC_Os06g47230, LOC_Os03g07170, LOC_Os04g52780, LOC_Os05g30810, LOC_Os05g51670, LOC_Os04g44650, LOC_Os11g02300, LOC_Os01g10010, LOC_Os07g37890, LOC_Os03g18970, LOC_Os03g54200, LOC_Os08g40850, LOC_Os07g44950, LOC_Os02g06090, LOC_Os04g01240, LOC_Os05g38230, LOC_Os02g20170, LOC_Os02g10520, LOC_Os01g01640, LOC_Os01g61710, LOC_Os12g07030, LOC_Os07g46750,
LOC_Os02g02410, LOC_Os01g47420, LOC_Os02g11030, LOC_Os12g32760, LOC_Os03g18870, LOC_Os02g31080, LOC_Os03g59225, LOC_Os08g06430, LOC_Os04g45730, LOC_Os10g34670, LOC_Os01g05490, LOC_Os06g45890, LOC_Os01g69970, LOC_Os04g49748, LOC_Os07g44744, LOC_Os09g03620, LOC_Os03g50280, LOC_Os06g05470, LOC_Os03g06390, LOC_Os05g33510, LOC_Os01g03940, LOC_Os08g37320, LOC_Os05g44060, LOC_Os01g49830, LOC_Os04g47410,
LOC_Os08g29570, LOC_Os04g38540, LOC_Os10g27174, LOC_Os12g15470, LOC_Os05g35266, LOC_Os06g05804, LOC_Os05g44270, LOC_Os03g59360, LOC_Os09g26310, LOC_Os09g35760, LOC_Os03g52170, LOC_Os07g49330, LOC_Os08g03870, LOC_Os04g47310, LOC_Os01g04340, LOC_Os04g16450, LOC_Os07g49150, LOC_Os01g66980, LOC_Os03g19070, LOC_Os04g58860, LOC_Os03g22830, LOC_Os10g42700, LOC_Os02g33230, LOC_Os01g67480, LOC_Os05g39410,
LOC_Os04g51940, LOC_Os03g07360, LOC_Os12g04290, LOC_Os04g17100, LOC_Os08g34650, LOC_Os01g62950, LOC_Os01g27580, LOC_Os09g17740, LOC_Os10g41300, LOC_Os06g10160, LOC_Os09g32200, LOC_Os05g45740, LOC_Os11g27799, LOC_Os07g48100, LOC_Os02g03130, LOC_Os03g53360, LOC_Os04g33390, LOC_Os12g39640, LOC_Os03g24020, LOC_Os04g51580, LOC_Os02g32200, LOC_Os06g34790, LOC_Os01g47690, LOC_Os02g13100, LOC_Os09g29940,
LOC_Os01g09080, LOC_Os03g04050, LOC_Os10g21396, LOC_Os01g54870, LOC_Os04g56160, LOC_Os11g16410, LOC_Os12g34094, LOC_Os01g66940, LOC_Os06g24730, LOC_Os05g03610, LOC_Os10g01920, LOC_Os04g01740, LOC_Os04g35570, LOC_Os01g12000, LOC_Os09g31080, LOC_Os07g08750, LOC_Os05g51590, LOC_Os05g46890, LOC_Os11g11980, LOC_Os02g39580, LOC_Os12g43350, LOC_Os03g63930, LOC_Os01g60660, LOC_Os01g52790, LOC_Os11g44310,
LOC_Os02g28720, LOC_Os12g23700, LOC_Os01g19020, LOC_Os01g59680, LOC_Os02g10070, LOC_Os07g41360, LOC_Os02g38190, LOC_Os03g44620, LOC_Os01g10640, LOC_Os01g27750, LOC_Os08g42040, LOC_Os01g36950, LOC_Os09g31478, LOC_Os07g40250, LOC_Os06g51029, LOC_Os07g15880, LOC_Os12g05050, LOC_Os10g36200, LOC_Os05g22614, LOC_Os07g01904, LOC_Os02g47850, LOC_Os04g49960, LOC_Os06g23430, LOC_Os06g40360, LOC_Os01g58310,
LOC_Os01g40870, LOC_Os11g05170, LOC_Os07g22534, LOC_Os01g65950, LOC_Os06g35970, LOC_Os05g37330, LOC_Os05g49650, LOC_Os01g70180, LOC_Os04g47180, LOC_Os08g16570, LOC_Os03g29250, LOC_Os02g55140, LOC_Os08g28680, LOC_Os01g63970, LOC_Os04g56470, LOC_Os12g10580, LOC_Os05g10414, LOC_Os03g08280, LOC_Os09g28180, LOC_Os04g44920, LOC_Os01g60740, LOC_Os01g32300, LOC_Os08g34640, LOC_Os04g41560, LOC_Os07g35350,
LOC_Os01g50760, LOC_Os10g26150, LOC_Os07g44890, LOC_Os04g56760, LOC_Os01g48420, LOC_Os07g42910, LOC_Os07g30200, LOC_Os07g47840, LOC_Os08g44320, LOC_Os05g49780, LOC_Os01g04370, LOC_Os02g47350, LOC_Os05g19370, LOC_Os04g33830, LOC_Os10g37500, LOC_Os03g55540, LOC_Os03g60820, LOC_Os06g05550, LOC_Os06g45340, LOC_Os06g02380, LOC_Os12g04260, LOC_Os04g58890, LOC_Os08g06110, LOC_Os08g41210, LOC_Os03g58790,
LOC_Os10g33810, LOC_Os07g32620, LOC_Os01g58220, LOC_Os05g01940, LOC_Os02g41590, LOC_Os02g54700, LOC_Os02g05710, LOC_Os09g24580, LOC_Os01g43480, LOC_Os01g45640, LOC_Os04g52270, LOC_Os11g02350, LOC_Os09g39550, LOC_Os06g43850, LOC_Os02g10720, LOC_Os08g28710, LOC_Os02g45870, LOC_Os07g41820, LOC_Os01g70160, LOC_Os05g19040, LOC_Os04g23140, LOC_Os02g55300, LOC_Os01g22500, LOC_Os08g43640, LOC_Os04g44320,
LOC_Os06g36360, LOC_Os06g05430, LOC_Os07g06450, LOC_Os01g49529, LOC_Os05g49020, LOC_Os08g27850, LOC_Os10g02930, LOC_Os06g38750, LOC_Os04g35220, LOC_Os01g61780, LOC_Os01g55030, LOC_Os01g41430, LOC_Os11g48030, LOC_Os11g42790, LOC_Os12g23200, LOC_Os06g47860, LOC_Os04g42020, LOC_Os01g15310, LOC_Os03g55590, LOC_Os03g63380, LOC_Os03g17020, LOC_Os12g42550, LOC_Os04g37430, LOC_Os02g55640, LOC_Os05g49080,
LOC_Os02g45120, LOC_Os09g32095, LOC_Os07g30774, LOC_Os03g18580, LOC_Os07g01870, LOC_Os04g48070, LOC_Os04g39170, LOC_Os11g47560, LOC_Os03g13750, LOC_Os08g33710, LOC_Os11g27540, LOC_Os03g28400, LOC_Os09g26160, LOC_Os10g33170, LOC_Os01g11414, LOC_Os03g58940, LOC_Os12g06510, LOC_Os09g15670, LOC_Os05g43840, LOC_Os12g44000, LOC_Os02g36740, LOC_Os10g42250, LOC_Os02g08010, LOC_Os11g02240, LOC_Os02g47840,
LOC_Os02g57854, LOC_Os01g37350, LOC_Os06g44250, LOC_Os01g05660, LOC_Os06g07070, LOC_Os02g53330, LOC_Os05g04500, LOC_Os03g19870, LOC_Os03g45860, LOC_Os04g56730, LOC_Os06g44170, LOC_Os01g31360, LOC_Os11g47610, LOC_Os07g28610, LOC_Os02g57040, LOC_Os01g06500, LOC_Os01g05060, LOC_Os08g01910, LOC_Os06g04270, LOC_Os04g53230, LOC_Os03g59480, LOC_Os09g19952, LOC_Os03g12990, LOC_Os07g01020, LOC_Os02g03100,
LOC_Os10g21230, LOC_Os03g63680, LOC_Os08g09340, LOC_Os02g30410, LOC_Os02g49320, LOC_Os05g38660, LOC_Os04g53220, LOC_Os03g14180, LOC_Os08g25590, LOC_Os11g26850, LOC_Os08g19210, LOC_Os01g25100, LOC_Os02g43830, LOC_Os11g11780, LOC_Os10g21388, LOC_Os02g57510, LOC_Os12g05430, LOC_Os01g11590, LOC_Os06g42720, LOC_Os04g55960, LOC_Os10g08011, LOC_Os11g31900, LOC_Os02g19820, LOC_Os05g06330, LOC_Os05g45840,
LOC_Os08g18110, LOC_Os02g52550, LOC_Os06g39906, LOC_Os05g06700, LOC_Os04g37700, LOC_Os02g35170, LOC_Os01g72000, LOC_Os03g24860, LOC_Os02g32980, LOC_Os02g26670, LOC_Os03g48480, LOC_Os02g51700, LOC_Os12g31780, LOC_Os05g01970, LOC_Os01g73990, LOC_Os11g47760, LOC_Os06g48060, LOC_Os02g12810, LOC_Os02g56370, LOC_Os05g35290, LOC_Os07g08190, LOC_Os06g13100, LOC_Os01g64110, LOC_Os05g29030, LOC_Os02g45760,
LOC_Os02g58550, LOC_Os03g52490, LOC_Os01g65310, LOC_Os02g55610, LOC_Os01g59690, LOC_Os03g02150, LOC_Os05g46510, LOC_Os07g49480, LOC_Os04g01490, LOC_Os02g02270, LOC_Os11g01550, LOC_Os08g36480, LOC_Os09g34100, LOC_Os05g50720, LOC_Os06g06510, LOC_Os02g52670, LOC_Os12g41710, LOC_Os03g08930, LOC_Os07g37310, LOC_Os01g24070, LOC_Os04g25650, LOC_Os06g15420, LOC_Os08g08570, LOC_Os02g40330, LOC_Os07g47590,
LOC_Os06g21250, LOC_Os11g05552, LOC_Os04g50864, LOC_Os07g23520, LOC_Os12g17830, LOC_Os12g37419, LOC_Os09g23370, LOC_Os01g38120, LOC_Os01g62260, LOC_Os10g28340, LOC_Os09g38660, LOC_Os06g09560, LOC_Os01g68710, LOC_Os07g08030, LOC_Os03g08430, LOC_Os06g06350, LOC_Os01g62300, LOC_Os01g54850, LOC_Os11g30760, LOC_Os11g41870, LOC_Os03g17470, LOC_Os01g16650, LOC_Os05g28480, LOC_Os01g52864, LOC_Os06g02180,
LOC_Os02g41510, LOC_Os04g51280, LOC_Os06g01850, LOC_Os03g31679, LOC_Os06g39716, LOC_Os04g54300, LOC_Os02g51670, LOC_Os05g46620, LOC_Os08g43490, LOC_Os05g31760, LOC_Os01g14810, LOC_Os07g44180, LOC_Os12g04150, LOC_Os03g04870, LOC_Os09g39462, LOC_Os01g26070, LOC_Os05g45020, LOC_Os03g50970, LOC_Os12g32190, LOC_Os05g32630, LOC_Os06g05080, LOC_Os02g14990, LOC_Os07g38960, LOC_Os08g08650, LOC_Os01g45250,
LOC_Os06g05390, LOC_Os01g53880, LOC_Os06g35560, LOC_Os02g46220, LOC_Os10g20240, LOC_Os02g05630, LOC_Os09g04800, LOC_Os12g42884, LOC_Os10g33800, LOC_Os11g01890, LOC_Os03g17790, LOC_Os03g60740, LOC_Os07g37030, LOC_Os06g04240, LOC_Os05g03190, LOC_Os04g42910, LOC_Os08g33150, LOC_Os06g14510, LOC_Os07g04500, LOC_Os04g54430, LOC_Os07g07550, LOC_Os02g40840, LOC_Os01g16090, LOC_Os07g36190, LOC_Os01g48830,
LOC_Os11g10510, LOC_Os09g32500, LOC_Os08g35160, LOC_Os12g09089, LOC_Os09g32360, LOC_Os06g45440, LOC_Os04g57350, LOC_Os03g31134, LOC_Os01g60020, LOC_Os04g51300, LOC_Os02g57450, LOC_Os12g06380, LOC_Os10g30970, LOC_Os01g09252, LOC_Os07g01660, LOC_Os12g25660, LOC_Os05g51520, LOC_Os02g27950, LOC_Os03g44484, LOC_Os10g40480, LOC_Os07g47580, LOC_Os05g07030, LOC_Os02g02480, LOC_Os02g19770, LOC_Os07g41070,
LOC_Os03g28330, LOC_Os11g34450, LOC_Os09g07570, LOC_Os04g33940, LOC_Os03g13800, LOC_Os01g42030, LOC_Os10g10080, LOC_Os04g58710, LOC_Os05g01380, LOC_Os02g35080, LOC_Os03g25940, LOC_Os09g34310, LOC_Os01g73970, LOC_Os05g41920, LOC_Os02g50700, LOC_Os02g39790, LOC_Os08g35710, LOC_Os06g12790, LOC_Os01g70950, LOC_Os06g25605, LOC_Os02g38980, LOC_Os01g72600, LOC_Os08g37500, LOC_Os03g60250, LOC_Os03g49270,
LOC_Os03g63760, LOC_Os05g43360, LOC_Os03g09880, LOC_Os08g04240, LOC_Os08g39840, LOC_Os12g10710, LOC_Os01g68940, LOC_Os03g17940, LOC_Os01g40670, LOC_Os07g44280, LOC_Os08g43180, LOC_Os02g42740, LOC_Os08g17320, LOC_Os05g35650, LOC_Os02g55200, LOC_Os03g06090, LOC_Os02g03760, LOC_Os11g09310, LOC_Os08g14320, LOC_Os03g59060, LOC_Os01g05650, LOC_Os03g51080, LOC_Os10g37840, LOC_Os01g15640, LOC_Os05g45100,
LOC_Os03g11330, LOC_Os03g57210, LOC_Os02g30320, LOC_Os03g20120, LOC_Os12g34012, LOC_Os04g59610, LOC_Os03g08500, LOC_Os03g62790, LOC_Os01g68650, LOC_Os05g37970, LOC_Os10g34180, LOC_Os05g35444, LOC_Os08g41100, LOC_Os03g05620, LOC_Os03g55730, LOC_Os05g33010, LOC_Os01g17050, LOC_Os04g41870, LOC_Os12g32610, LOC_Os06g51270, LOC_Os09g37020, LOC_Os07g30800, LOC_Os02g22650, LOC_Os07g09670, LOC_Os08g40110,
LOC_Os02g02700, LOC_Os05g05080, LOC_Os02g32140, LOC_Os08g06200, LOC_Os03g12690, LOC_Os04g52260, LOC_Os01g01650, LOC_Os02g10970, LOC_Os02g48110, LOC_Os10g31850, LOC_Os03g58320, LOC_Os04g35410, LOC_Os03g08834, LOC_Os04g55980, LOC_Os10g41020, LOC_Os12g22760, LOC_Os10g13550, LOC_Os04g24410, LOC_Os03g58110, LOC_Os09g35960, LOC_Os09g02770, LOC_Os01g10950, LOC_Os02g34510, LOC_Os07g05810, LOC_Os03g52840,
LOC_Os01g03070, LOC_Os01g02010, LOC_Os09g29270, LOC_Os05g04530, LOC_Os09g36100, LOC_Os04g58250, LOC_Os02g11720, LOC_Os07g40790, LOC_Os02g35039, LOC_Os08g02120, LOC_Os06g04650, LOC_Os02g34560, LOC_Os04g16680, LOC_Os07g43720, LOC_Os12g17804, LOC_Os12g10590, LOC_Os05g46840, LOC_Os10g04520, LOC_Os08g25140, LOC_Os10g19970, LOC_Os09g29970, LOC_Os06g44370, LOC_Os03g64070, LOC_Os03g62280, LOC_Os02g50390,
LOC_Os02g40040, LOC_Os11g31650, LOC_Os01g71790, LOC_Os03g29920, LOC_Os05g41900, LOC_Os08g06020, LOC_Os08g10410, LOC_Os06g09850, LOC_Os01g68970, LOC_Os03g57460, LOC_Os02g40110, LOC_Os04g32850, LOC_Os01g19840, LOC_Os08g04420, LOC_Os06g15400, LOC_Os03g53900, LOC_Os10g35370, LOC_Os02g16040, LOC_Os03g45260, LOC_Os09g34280, LOC_Os02g42040, LOC_Os01g64960, LOC_Os03g03334, LOC_Os01g40070, LOC_Os05g05740,
LOC_Os02g51140, LOC_Os02g57540, LOC_Os03g37840, LOC_Os02g57670, LOC_Os06g45570, LOC_Os03g20100, LOC_Os03g59220, LOC_Os01g02150, LOC_Os02g50600, LOC_Os05g02740, LOC_Os08g09240, LOC_Os01g50450, LOC_Os05g05670, LOC_Os03g18890, LOC_Os09g26880, LOC_Os11g02424, LOC_Os07g31130, LOC_Os05g30900, LOC_Os11g12300, LOC_Os01g66200, LOC_Os01g50820, LOC_Os01g22520, LOC_Os11g35020, LOC_Os09g32810, LOC_Os08g42290,
LOC_Os07g27930, LOC_Os01g54730, LOC_Os02g39630, LOC_Os04g16732, LOC_Os11g19100, LOC_Os07g25430, LOC_Os07g47660, LOC_Os05g10650, LOC_Os03g55070, LOC_Os12g35030, LOC_Os02g50350, LOC_Os07g02090, LOC_Os01g16010, LOC_Os04g25060, LOC_Os08g34879, LOC_Os07g14650, LOC_Os01g25386, LOC_Os05g24650, LOC_Os03g50440, LOC_Os01g58290, LOC_Os10g37480, LOC_Os02g03740, LOC_Os04g56520, LOC_Os02g56014, LOC_Os03g20170,
LOC_Os02g52260, LOC_Os05g37820, LOC_Os07g12890, LOC_Os09g27070, LOC_Os06g12250, LOC_Os09g20220, LOC_Os03g61060, LOC_Os10g01060, LOC_Os08g45140, LOC_Os08g41300, LOC_Os09g34300, LOC_Os03g23010, LOC_Os02g42450, LOC_Os02g02780, LOC_Os02g02960, LOC_Os08g02400, LOC_Os05g01090, LOC_Os07g04690, LOC_Os04g36660, LOC_Os01g63820, LOC_Os09g38670, LOC_Os11g17930, LOC_Os11g41130, LOC_Os09g28440, LOC_Os07g08820,
LOC_Os12g38000, LOC_Os09g10760, LOC_Os07g34260, LOC_Os01g62010, LOC_Os01g64370, LOC_Os05g40300, LOC_Os02g10780, LOC_Os04g52550, LOC_Os05g13790, LOC_Os05g04620, LOC_Os07g36560, LOC_Os01g58000, LOC_Os04g44300, LOC_Os12g34108, LOC_Os08g34150, LOC_Os01g42880, LOC_Os08g33460, LOC_Os02g54650, LOC_Os01g36070, LOC_Os03g52720, LOC_Os12g40190, LOC_Os02g38840, LOC_Os02g34460, LOC_Os04g56646, LOC_Os09g32169,
LOC_Os12g12170, LOC_Os11g35330, LOC_Os06g09930, LOC_Os05g29050, LOC_Os03g21030, LOC_Os09g38540, LOC_Os08g44480, LOC_Os03g56790, LOC_Os10g39640, LOC_Os07g09600, LOC_Os02g21300, LOC_Os02g32469, LOC_Os02g09140, LOC_Os05g08730, LOC_Os05g40950, LOC_Os09g37330, LOC_Os05g48960, LOC_Os01g05150, LOC_Os01g16146, LOC_Os06g08480, LOC_Os12g03090, LOC_Os05g06630, LOC_Os04g43070, LOC_Os04g57330, LOC_Os01g45274,
LOC_Os08g13690, LOC_Os05g41370, LOC_Os12g43750, LOC_Os04g57020, LOC_Os10g35850, LOC_Os01g31690, LOC_Os08g39500, LOC_Os06g38056, LOC_Os03g50590, LOC_Os06g47840, LOC_Os05g29860, LOC_Os01g64660, LOC_Os06g11490, LOC_Os04g48830, LOC_Os12g13674, LOC_Os07g48830, LOC_Os05g12481, LOC_Os08g44680, LOC_Os01g07960, LOC_Os04g48750, LOC_Os04g53850, LOC_Os11g14190, LOC_Os01g02390, LOC_Os06g03640, LOC_Os01g34614,
LOC_Os03g33590, LOC_Os02g14430, LOC_Os03g09060, LOC_Os02g03580, LOC_Os03g52280, LOC_Os01g41240, LOC_Os08g04110, LOC_Os09g36520, LOC_Os01g43710, LOC_Os06g07080, LOC_Os07g48280, LOC_Os02g21269, LOC_Os03g16470, LOC_Os07g34650, LOC_Os01g14514, LOC_Os10g09240, LOC_Os05g03590, LOC_Os01g62870, LOC_Os08g31860, LOC_Os10g19910, LOC_Os11g05370, LOC_Os07g47620, LOC_Os06g50100, LOC_Os01g09010, LOC_Os10g31950,
LOC_Os03g08840, LOC_Os03g60419, LOC_Os03g62200, LOC_Os05g24780, LOC_Os09g25060, LOC_Os03g04600, LOC_Os08g06010, LOC_Os11g47809, LOC_Os12g38640, LOC_Os11g19220, LOC_Os03g21550, LOC_Os03g63540, LOC_Os07g26490, LOC_Os01g01970, LOC_Os02g58440, LOC_Os11g42290, LOC_Os09g36040, LOC_Os02g01540, LOC_Os01g12100, LOC_Os03g21380, LOC_Os08g12830, LOC_Os07g05400, LOC_Os03g13210, LOC_Os05g31750, LOC_Os08g06100,
LOC_Os03g46440, LOC_Os07g22950, LOC_Os03g38359, LOC_Os04g35300, LOC_Os05g45030, LOC_Os12g41250, LOC_Os07g36130, LOC_Os05g48500, LOC_Os05g27930, LOC_Os12g07540, LOC_Os03g17990, LOC_Os08g14880, LOC_Os04g45020, LOC_Os09g26420, LOC_Os08g45190, LOC_Os09g32510, LOC_Os02g50240, LOC_Os06g33970, LOC_Os03g21230, LOC_Os01g47262, LOC_Os03g17810, LOC_Os06g05880, LOC_Os07g36080, LOC_Os01g06510, LOC_Os02g12650,
LOC_Os06g48160, LOC_Os02g19210, LOC_Os08g04790, LOC_Os04g49210, LOC_Os09g20660, LOC_Os09g04730, LOC_Os01g23640, LOC_Os01g72200, LOC_Os02g03260, LOC_Os09g36290, LOC_Os01g46380, LOC_Os05g07640, LOC_Os07g39620, LOC_Os01g13390, LOC_Os12g01740, LOC_Os03g60570, LOC_Os11g19290, LOC_Os06g47650, LOC_Os10g34020, LOC_Os12g02250, LOC_Os01g63854, LOC_Os01g74250, LOC_Os12g05000, LOC_Os03g11230, LOC_Os04g40310,
LOC_Os07g37550, LOC_Os03g15080, LOC_Os07g08340, LOC_Os01g05064, LOC_Os01g55570, LOC_Os01g54920, LOC_Os08g39980, LOC_Os06g16919, LOC_Os12g37870, LOC_Os05g02990, LOC_Os06g11135, LOC_Os01g46980, LOC_Os02g58020, LOC_Os01g14950, LOC_Os07g07080, LOC_Os03g24160, LOC_Os07g36170, LOC_Os06g35770, LOC_Os12g33946, LOC_Os01g57958, LOC_Os03g55820, LOC_Os04g44500, LOC_Os04g30760, LOC_Os03g58840, LOC_Os02g11859,
LOC_Os11g47590, LOC_Os10g03850, LOC_Os01g37960, LOC_Os01g42650, LOC_Os02g24642, LOC_Os04g46190, LOC_Os02g30810, LOC_Os02g57150, LOC_Os03g57420, LOC_Os07g07540, LOC_Os07g27760, LOC_Os01g10180, LOC_Os04g49570, LOC_Os07g45550, LOC_Os02g24614, LOC_Os06g35520, LOC_Os12g37890, LOC_Os05g01262, LOC_Os02g37870, LOC_Os07g13530, LOC_Os01g73530, LOC_Os09g02400, LOC_Os06g49640, LOC_Os03g01910, LOC_Os04g50176,
LOC_Os10g25290, LOC_Os06g51420, LOC_Os08g05910, LOC_Os01g65880, LOC_Os04g47690, LOC_Os03g39610, LOC_Os06g47120, LOC_Os03g17730, LOC_Os08g10100, LOC_Os03g02040, LOC_Os07g42170, LOC_Os03g03500, LOC_Os03g06630, LOC_Os11g38160, LOC_Os02g35830, LOC_Os02g40880, LOC_Os06g01200, LOC_Os01g21320, LOC_Os07g06990, LOC_Os02g54980, LOC_Os08g34190, LOC_Os03g14880, LOC_Os03g03720, LOC_Os02g38160, LOC_Os03g58040,
LOC_Os07g45320, LOC_Os02g57370, LOC_Os08g23710, LOC_Os02g52290, LOC_Os02g05030, LOC_Os01g16890, LOC_Os06g43430, LOC_Os05g02520, LOC_Os03g55100, LOC_Os06g05130, LOC_Os10g35380, LOC_Os05g05030, LOC_Os01g74370, LOC_Os08g42850, LOC_Os07g08710, LOC_Os08g04460, LOC_Os04g01290, LOC_Os03g15270, LOC_Os02g05510, LOC_Os02g46420, LOC_Os03g52730, LOC_Os02g52540, LOC_Os12g29330, LOC_Os10g42630, LOC_Os04g05650,
LOC_Os03g54100, LOC_Os03g08624, LOC_Os11g41140, LOC_Os05g51700, LOC_Os07g10256, LOC_Os02g24080, LOC_Os09g26660, LOC_Os03g53400, LOC_Os05g51130, LOC_Os03g11990, LOC_Os05g01110, LOC_Os04g01310, LOC_Os03g03690, LOC_Os01g37480, LOC_Os01g09770, LOC_Os02g27360, LOC_Os03g44560, LOC_Os04g39444, LOC_Os09g05020, LOC_Os11g02440, LOC_Os06g47350, LOC_Os06g46450, LOC_Os08g37874, LOC_Os07g47790, LOC_Os10g37899,
LOC_Os10g05230, LOC_Os03g07800, LOC_Os07g02850, LOC_Os02g25580, LOC_Os09g39940, LOC_Os08g44950, LOC_Os01g54400, LOC_Os03g20640, LOC_Os02g24330, LOC_Os10g39770, LOC_Os05g47580, LOC_Os04g46130, LOC_Os03g13740, LOC_Os01g49290, LOC_Os01g27210, LOC_Os06g40080, LOC_Os03g19020, LOC_Os03g12670, LOC_Os01g64470, LOC_Os11g09010, LOC_Os01g67030, LOC_Os07g18750, LOC_Os05g02780, LOC_Os04g56670, LOC_Os08g08360,
LOC_Os03g08470, LOC_Os03g25330, LOC_Os06g02144, LOC_Os04g40700, LOC_Os02g30230, LOC_Os01g38480, LOC_Os04g33860, LOC_Os11g02389, LOC_Os02g44870, LOC_Os11g37730, LOC_Os03g02160, LOC_Os02g43790, LOC_Os01g15970, LOC_Os04g35250, LOC_Os05g40630, LOC_Os01g18530, LOC_Os02g08364, LOC_Os02g50690, LOC_Os08g29780, LOC_Os11g11390, LOC_Os09g28370, LOC_Os02g05920, LOC_Os08g10300, LOC_Os05g14860, LOC_Os08g41830,
LOC_Os07g06840, LOC_Os01g47780, LOC_Os01g48810, LOC_Os04g40850, LOC_Os03g55776, LOC_Os05g44810, LOC_Os07g14850, LOC_Os03g04590, LOC_Os05g04000, LOC_Os01g65220, LOC_Os11g38650, LOC_Os02g52280, LOC_Os03g52390

Cell type: parenchyma cell, native plant cell
Plant Ontology: PO:0000074
